Organism: Homo sapiens
Source: Enrichr
Each entry lists proteins located in a subcellular compartment.

RNA CAP BINDING COMPLEX: NCBP2, NCBP2L, NCBP3, NCBP1, RAMACL
ROD PHOTORECEPTOR OUTER SEGMENT: GUCY2F, ATP1A4, SPATA7, CNGB1, CNGA1
SARCOGLYCAN COMPLEX: SGCG, SGCD, SGCE, SGCB, SGCA, SGCZ
SARCOPLASMIC RETICULUM LUMEN: TRDN, ASPH, HRC, CASQ1, CASQ2
SEC61 TRANSLOCON COMPLEX: SEC61A2, ARL6IP1, SEC61A1, SSR4, SEC61B
SEH1-ASSOCIATED COMPLEX: SEH1L, WDR59, SEC13, NPRL2, NPRL3, MIOS, WDR24, DEPDC5
SERINE C-PALMITOYLTRANSFERASE COMPLEX: SPTLC1, SPTLC2, SPTLC3, ORMDL3, ORMDL1, SPTSSA, ORMDL2, SPTSSB
SERINE PROTEASE INHIBITOR COMPLEX: SERPINE1, PLAU, PLAT, KLK8, SERPINA5, SERPINB6
SEROTONIN-ACTIVATED CATION-SELECTIVE CHANNEL COMPLEX: HTR3D, HTR3E, HTR3B, HTR3C, HTR3A
SHELTERIN COMPLEX: ACD, TINF2, TERF1, TERF2, POT1, TERF2IP
SIGNAL PEPTIDASE COMPLEX: SEC11A, SPCS3, SPCS2, SPCS1, SEC11C
SIGNAL RECOGNITION PARTICLE: SRP19, SRP9, SRP72, SRP54, SRP68, SRP14
SIGNAL RECOGNITION PARTICLE, ENDOPLASMIC RETICULUM TARGETING: SRP19, SRP9, SRP72, SRP54, SRP68, SRP14
SMOOTH ENDOPLASMIC RETICULUM MEMBRANE: STX17, HSD3B1, TTYH1, HSD3B2, FTCD
SPECTRIN-ASSOCIATED CYTOSKELETON: SPTA1, DMTN, EPB41, ANK3, ANK1, RHBG, SPTB, SPTBN1
SPERM ANNULUS: ADGB, SEPTIN2, SEPTIN6, SEPTIN7, SLC26A8, SEPTIN4, SEPTIN12
SPERM FIBROUS SHEATH: CABYR, PGK2, FSCB, AKAP4, AKAP3, SPA17
SPERMATOPROTEASOME COMPLEX: PSMB8, PSME4, PSMA8, PSMB9, PSMB10
SPHERICAL HIGH-DENSITY LIPOPROTEIN PARTICLE: APOM, PON1, APOA1, APOC3, APOC2, HPR, APOA2, CLU
SPINDLE POLE CENTROSOME: NPM1, SPOUT1, TBCCD1, NDE1, NUMA1, AURKA, MISP, DLGAP5
STEREOCILIA ANKLE LINK: VEZT, ADGRV1, WHRN, USH2A, PDZD7, USH1C
STEREOCILIA ANKLE LINK COMPLEX: VEZT, ADGRV1, WHRN, USH2A, PDZD7, USH1C
STEREOCILIA COUPLING LINK: VEZT, ADGRV1, WHRN, USH2A, PDZD7, USH1C
STEREOCILIUM BASE: TPRN, GRXCR2, PTPRQ, RDX, MYO7A
SYMMETRIC SYNAPSE: ARFGEF2, SLC4A8, NLGN2, NLGN4X, NLGN3, NLGN4Y
TETRASPANIN-ENRICHED MICRODOMAIN: PDPN, TSPAN9, CD81, ADAM10, SCIMP, GP6, SAMHD1
THO COMPLEX: THOC2, THOC1, THOC3, THOC6, THOC5, THOC7
THO COMPLEX PART OF TRANSCRIPTION EXPORT COMPLEX: THOC2, THOC1, THOC3, THOC6, THOC5, THOC7
TIM22 MITOCHONDRIAL IMPORT INNER MEMBRANE INSERTION COMPLEX: TIMM9, TRMT10B, TIMM10B, AGK, TIMM29, TIMM22, TIMM10
TOM COMPLEX: TOMM40, TOMM70, TOMM20, TOMM5, TOMM22, TOMM6, TOMM7
TORC1 COMPLEX: TTI1, RPTOR, AKT1S1, MLST8, MTOR
TORC2 COMPLEX: TTI1, PRR5, MAPKAP1, MLST8, PRR5L, RICTOR, MTOR
TRAMP COMPLEX: ZCCHC8, ZCCHC7, MTREX, TENT4A, TENT4B
TRANSCRIPTION EXPORT COMPLEX 2: ENY2, MCM3AP, CETN2, PCID2, CETN3
TRANSCRIPTION FACTOR AP-1 COMPLEX: FOSL2, JUND, JUN, FOS, NFATC2, RNASEH2A
TRANSCRIPTION FACTOR TFIIIC COMPLEX: GTF3C2, GTF3C3, GTF3C4, GTF3C5, GTF3C6, GTF3C1
TRANSLATION PREINITIATION COMPLEX: EIF1AX, EIF3H, DHX29, EIF1B, EIF1, EIF2S1
TRNA METHYLTRANSFERASE COMPLEX: TRMT112, TRMT10C, METTL1, TRMT6, WDR4, TRMT61A, TRMT61B, HSD17B10
TRNA-SPLICING LIGASE COMPLEX: TSLIG3A, RTCB, DDX1, TSLIG3C, TSLIG1, TSLIG3B, RTRAF
TROPONIN COMPLEX: TNNT1, TNNT2, TNNC2, TNNT3, TNNI2, TNNI3, PVALEF, TNNI1

Collection: COMPARTMENTS Curated 2025
